Pagr1a (PAXIP1 associated glutamate rich protein 1A)
Mus musculus, ChIP-Atlas target genes

Method: ChIP-seq peaks within 1 kb of the transcription start site, averaged over public experiments; at most 1,000 genes are listed

Genes ranked by mean peak score (256):
Ubxn6, Hdgfl2, Rras, Usp5, Cdca3, Abtb1, Sp1, Lmna, Tbc1d10b, Mylpf, Carm1, Aph1b, Khsrp, Kctd9, Cdca2, Mob3a, Izumo4, Brpf1, Tbl2, Dnpep, Evi5l, Hbp1, Rab40c, Ell, Lgals1,
Trappc3, Tsga10, Cic, Aco1, Cd82, Tef, Mtrf1l, Tomm40, Gramd1b, Msh3, Dhfr, Rin1, Camta1, Mpc2, Dcaf6, Shoc2, Fbrs, Bbip1, Csnk1g2, Dynlt4, Mnt, Btbd19, Saysd1, Slc25a42, Slc35f5,
Sec16a, Strn3, Narf, Usp22, Mtmr4, Opa3, Oxnad1, Dph3, Rassf8, Tom1l2, Drc3, Pcnx4, Ap2a1, Snrpd2, Qpctl, Zfp438, Zfpm1, Napepld, Tsnaxip1, Ranbp10, Slc19a2, Limk1, Stub1, Kifc2, Gsk3b,
Ensa, Cyhr1, Rnf31, Psme2, Myo1h, Fam76b, Cep57, Slc25a25, Lims1, Osbpl2, Rnf13, Tubb4b, Arrdc2, Usp20, BC005624, Rps6ka5, G3bp1, Cnot3, Capn10, Abhd11, Sin3a, Dcaf11, Cdt1, Alg14, Tarbp2,
Smad6, Rfx1, Pex5, Map3k12, Lin52, Aldh6a1, Rtn4, Hnrnpa1, Cbx5, Mknk2, Leprot, Leng8, Iba57, Nt5dc3, Slx4ip, P4hb, Mkks, Arrb2, Yif1a, Tpr, Slc1a4, Odr4, Esyt2, Brat1, Ints7,
Dtl, Dlg4, Prrc2a, Trpm3, Ppm1b, E2f3, Rita1, Hsph1, Ddx54, Cep55, Baiap2l1, Rap2b, Calm3, Rab8a, Nr1d2, Kpnb1, Coq10b, Map3k3, Kmt5c, Lrch4, Arhgap35, 1700030J22Rik, Tmem259, Srgap2, Fam72a,
Cyth2, Hapstr1, Klf10, Txn1, Hip1, Banp, Wee1, Sertad2, Gstm1, Ing1, Rnf5, Myh9, Pja2, Dstn, Zfp687, Ift140, Hspa1l, Hspa1a, Cramp1, S100a3, Rrp9, Parp3, Osbp, Gdpd5, Atox1,
Cactin, Tmem129, Tacc3, Ska2, Prr11, Zfp91, Wdr89, Ugdh, Slbp, Lpxn, Gtpbp1, Wipi1, Armc5, Zfp696, Kpna1, Kdm4a, Ttc41, Sfr1, Ppme1, Otud5, Hsp90b1, Hnrnpul1, C2cd3, Cdk2ap2, St3gal2,
Pdk4, Nmt1, Ifi211, Fbxo5, Gsk3a, Mpp2, Sde2, Kat6b, Got1, Nphp3, Zfp1006, Uvrag, Hspa8, Dapk3, Pdcl, Srd5a1, Nsun2, Sp4, Stip1, Itsn1, Cryzl1, Sars2, Nudcd1, Nub1, Mrps12,
Eny2, Eif5a, Tpcn2, Dag1, Srp54c, Srp54b, Rnh1, Egr1, Txnrd1, Csde1, Zyx, Nr1d1, Ubald2, Stat3, Ntmt1, Lipt1, Gatad2a, Cap1, Rdm1, Zkscan5, Frat2, Shc1, Gtpbp2, Cks1b, Mbd6,
Clcf1, Bsdc1, Rbm15, Hspa2, Sfxn3, Apol7a
